GO term: lipid storage
Species: Canis lupus familiaris
Database: Gene Ontology annotations
Description: The accumulation and maintenance in cells or tissues of lipids, compounds soluble in organic solvents but insoluble or sparingly soluble in aqueous solvents. Lipid reserves can be accumulated during early developmental stages for mobilization and utilization at later stages of development.
Identifier: GO:0019915
Synonyms: lipid retention; retention of lipids; sequestration of lipids; storage of lipids
Parent terms: is a nutrient storage
Child terms with annotated genes: lipid transport involved in lipid storage (2); cholesterol storage (1); lipid droplet formation (11)
Aspect: biological process
Evidence codes: IBA biological aspect of ancestor; IEA electronic annotation

Genes annotated directly (5):
- APOC4 (apolipoprotein C4): involved in, IBA
- BSCL2 (BSCL2 lipid droplet biogenesis associated, seipin): involved in, IEA; IBA
- CIDEA (cell death inducing DFFA like effector a): involved in, IEA; IBA
- CIDEB (cell death inducing DFFA like effector b): involved in, IBA
- LOC102156509 (cell death activator CIDE-B): involved in, IBA

Genes annotated directly: involved in, IEA (9):
- FFAR2 (free fatty acid receptor 2)
- FITM2 (fat storage inducing transmembrane protein 2)
- CRY1 (cryptochrome circadian regulator 1)
- FITM1 (fat storage inducing transmembrane protein 1)
- DGAT2 (diacylglycerol O-acyltransferase 2)
- DGAT1 (diacylglycerol O-acyltransferase 1)
- ANGPTL3 (angiopoietin like 3)
- LDAH (lipid droplet associated hydrolase)
- CRY2 (cryptochrome circadian regulator 2)

Genes annotated directly: involved in, IBA; IEA (5):
- PLIN5 (perilipin 5)
- PLIN2 (perilipin 2)
- CIDEC (cell death inducing DFFA like effector c)
- PLIN3 (perilipin 3)
- CD36 (CD36 molecule)

Further genes annotated to more specific terms (10):
APOE, AUP1, CDS1, CDS2, MOSPD2, PISD, SMIM22, SQLE, STARD4, ZFYVE1
